Organism: Rattus norvegicus
Source: Rat Genome Database Pathway Ontology annotations
Evidence codes: IDA direct assay; IEP expression pattern; ISO sequence orthology

Genes annotated directly (27):
- Brca1 (BRCA1, DNA repair associated): ISO PMID:24647116
- Btrc (beta-transducin repeat containing E3 ubiquitin protein ligase): ISO PMID:24647116; ISO PMID:25937177
- Cdkn1a (cyclin-dependent kinase inhibitor 1A): ISO PMID:24647116
- Chd6 (chromodomain helicase DNA binding protein 6): ISO PMID:24647116
- Crebbp (CREB binding lysine acetyltransferase): ISO PMID:24647116
- Cul1 (cullin 1): ISO PMID:24647116
- Cul3 (cullin 3): ISO PMID:24647116
- Dpp3 (dipeptidylpeptidase 3): ISO PMID:24647116
- Gadd45gip1 (GADD45G interacting protein 1): ISO PMID:24647116
- Gsk3a (glycogen synthase kinase 3 alpha): ISO PMID:25937177
- Gsk3b (glycogen synthase kinase 3 beta): ISO PMID:25937177
- Ikbkb (inhibitor of nuclear factor kappa B kinase subunit beta): ISO PMID:24647116
- Keap1 (Kelch-like ECH-associated protein 1): IDA PMID:20026152; ISO PMID:24647116; ISO PMID:26419687
- Maff (MAF bZIP transcription factor F): ISO PMID:24647116
- Mafg (MAF bZIP transcription factor G): ISO PMID:24647116
- Mafk (MAF bZIP transcription factor K): ISO PMID:24647116
- Ncoa3 (nuclear receptor coactivator 3): ISO PMID:24647116
- Nfe2l2 (NFE2 like bZIP transcription factor 2): ISO PMID:24647116; ISO PMID:25937177; ISO PMID:26419687
- Nqo1 (NAD(P)H quinone dehydrogenase 1): IEP PMID:31432116; IEP PMID:31889292
- Palb2 (partner and localizer of BRCA2): ISO PMID:24647116
- Pgam5 (PGAM family member 5, mitochondrial serine/threonine protein phosphatase): ISO PMID:24647116
- Pten (phosphatase and tensin homolog): ISO PMID:25937177
- Rbx1 (ring-box 1): ISO PMID:24647116
- Rnf4 (ring finger protein 4): ISO PMID:24647116
- Siah2 (siah E3 ubiquitin protein ligase 2): ISO PMID:24647116
- Skp1 (S-phase kinase-associated protein 1): ISO PMID:24647116
- Sqstm1 (sequestosome 1): ISO PMID:24647116

Pathway: nuclear factor, erythroid 2 like 2 signaling pathway
Nuclear factor, 2 like 2 (Nfe2l2, also known as Nrf2) signaling pathway is one of the most important regulator of antioxidant and/or electrophilic stress responses. Upon activation, Nfe2l2 induces the expression of antioxidant, xenobiotic metabolism, and cytoprotective genes, among others. Deregulation of the pathway has been associated with various conditions, including neurodegeneration and cancer.
Identifier: PW:0000369
Synonyms: Nrf2 signaling pathway
Parent terms: is a cellular detoxification pathway; is a oxidative stress response pathway; is a transcription factor mediated signaling pathway; is a xenobiotic metabolic pathway; is a transcription pathway via transcription factor mediated signaling
